# increased cellular 1-eicosenoylglycerophosphocholine (20:1n9) level

Organism: Schizosaccharomyces pombe
Source: PomBase single-locus phenotype annotations

A cell phenotype observed in the vegetative growth phase of the life cycle in which the amount of 1-eicosenoylglycerophosphocholine (20:1n9) measured in a cell is higher than normal.

Genes whose perturbation gives this phenotype (1):
- loz1 (zf-C2H2 type transcription factor): loz1delta (deletion, Other) PMID:28667014

Identifier: FYPO:0006140
Synonyms: increased cellular 1-(11Z)-icosenoyl-sn-glycero-3-phosphocholine level; increased cellular 1-eicosenoylglycerophosphocholine (20:1n9) level during vegetative growth
Parent terms: is a increased level of substance in cell during vegetative growth
